DUSP7 (Homo sapiens): relations recorded in curated interaction databases

DUSP7 interacts with AAAS (BioGRID) [PMID 28675297]; AAR2 (BioGRID) [PMID 28675297]; ACSL1 (BioGRID) [PMID 28675297]; ACSL3 (BioGRID) [PMID 28675297]; AFG3L2 (BioGRID) [PMID 28675297]; ALG1 (BioGRID) [PMID 28675297]; ARAF (BioGRID) [PMID 28675297]; ATP2A1 (BioGRID) [PMID 28675297]; ATP2B1 (BioGRID) [PMID 28675297]; ATP2C1 (BioGRID) [PMID 28675297]; CDC25A (BioGRID) [PMID 27432908]; CDC45 (BioGRID) [PMID 28675297]; CDIPT (BioGRID) [PMID 28675297]; CDK18 (BioGRID) [PMID 26186194, 28514442, 33961781]; CFTR (IntAct) [PMID 35156780]; CNKSR1 (BioGRID) [PMID 34187934]; CNP (BioGRID) [PMID 28675297]; CPVL (BioGRID) [PMID 28675297]; DUSP6 (BioGRID) [PMID 28675297]; DUSP9 (IntAct/BioGRID) [PMID 26186194, 28514442, 33961781]; EEF1A1 (IntAct/BioGRID) [PMID 21900206]; EGLN3 (IntAct/BioGRID) [PMID 32296183]; EIF5A (IntAct/BioGRID) [PMID 28330616]; ELAVL1 (BioGRID) [PMID 19322201]; ERLIN1 (BioGRID) [PMID 28675297].
DUSP7 interacts with ERLIN2 (BioGRID) [PMID 28675297]; ESYT2 (BioGRID) [PMID 28675297]; FAR1 (BioGRID) [PMID 28675297]; GGT7 (BioGRID) [PMID 28675297]; GHR (IntAct/BioGRID) [PMID 12907755]; GPI (IntAct/BioGRID) [PMID 28330616]; IL16 (IntAct/BioGRID) [PMID 32296183]; IRAK1 (BioGRID) [PMID 28675297]; MAPK1 (IntAct/BioGRID/HPRD) [PMID 9788880, 28675297, 33961781]; MAPK14 (IntAct/BioGRID/HPRD) [PMID 9788880, 26186194, 28514442, 33961781]; MAPK3 (IntAct/BioGRID) [PMID 32707033]; MAPK8 (HPRD) [PMID 9788880]; MTMR14 (BioGRID) [PMID 27432908]; MTMR4 (BioGRID) [PMID 27432908]; MYO1B (IntAct/BioGRID) [PMID 28330616]; MYO1C (IntAct/BioGRID) [PMID 28330616]; NEFH (BioGRID) [PMID 26186194]; PRNP (BioGRID) [PMID 36543142]; PTPN21 (BioGRID) [PMID 27432908]; RAB34 (BioGRID) [PMID 28675297]; RFC3 (BioGRID) [PMID 28675297]; SCAMP3 (BioGRID) [PMID 28675297]; SEC61A1 (BioGRID) [PMID 28675297]; SFXN3 (BioGRID) [PMID 28675297]; SFXN4 (BioGRID) [PMID 28675297].
DUSP7 interacts with SKIC2 (BioGRID) [PMID 28675297]; SKIC3 (BioGRID) [PMID 28675297]; SLC27A4 (BioGRID) [PMID 28675297]; SLC3A2 (BioGRID) [PMID 28675297]; SPNS1 (BioGRID) [PMID 28675297]; SPOP (IntAct/BioGRID) [PMID 24656772, 27622336]; SRPRB (BioGRID) [PMID 28675297]; STT3A (BioGRID) [PMID 28675297]; TECR (BioGRID) [PMID 28675297]; TELO2 (BioGRID) [PMID 28675297]; TIMM17B (BioGRID) [PMID 28675297]; TM9SF3 (BioGRID) [PMID 28675297]; TMEM165 (BioGRID) [PMID 28675297]; TMX3 (BioGRID) [PMID 28675297]; TPM4 (IntAct/BioGRID) [PMID 28330616]; UBA1 (IntAct) [PMID 24656772]; UBC (IntAct) [PMID 24656772]; UBE2D2 (IntAct) [PMID 24656772]; UMPS (BioGRID) [PMID 28675297]; UNC45A (BioGRID) [PMID 28675297]; XPO1 (BioGRID) [PMID 26673895]; XPOT (BioGRID) [PMID 28675297].